Fanconi anemia complementation group I
Xenopus tropicalis, Alliance of Genome Resources disease annotations

A Fanconi anemia that has material basis in homozygous or compound heterozygous mutation in the FANCI gene on chromosome 15q26.

Identifier: DOID:0111091
Synonyms: FANCI; FANCI-related disorder
Parent terms: is a autosomal recessive disease; is a Fanconi anemia
Evidence codes: IEA electronic annotation

Associated genes (1):
- fanci (FA complementation group I): implicated via orthology, IEA based on FANCI (Hsa)
